Organism: Homo sapiens
Source: Enrichr library lncHUB lncRNA Co-Expression
Set type: genes whose expression correlates most with the named gene across public RNA-seq samples
Resource: https://amp.pharm.mssm.edu/lnchub/

Genes (100):
- ATP8A2 (ATPase phospholipid transporting 8A2)
- PEX7 (peroxisomal biogenesis factor 7)
- UCP1 (uncoupling protein 1)
- LTF (lactotransferrin)
- MESP1 (mesoderm posterior bHLH transcription factor 1)
- OR2G6 (olfactory receptor family 2 subfamily G member 6)
- H3C6 (H3 clustered histone 6)
- RPL13A (ribosomal protein L13a)
- ELP2 (elongator acetyltransferase complex subunit 2)
- FHIT (fragile histidine triad diadenosine triphosphatase)
- OTX2 (orthodenticle homeobox 2)
- RWDD2A (RWD domain containing 2A)
- RD3L (RD3 like)
- NTNG1 (netrin G1)
- AMELY (amelogenin Y-linked)
- MBOAT1 (membrane bound glycerophospholipid O-acyltransferase 1)
- HTR2C (5-hydroxytryptamine receptor 2C)
- CT62 (cancer/testis associated 62)
- SMS (spermine synthase)
- NRN1L (neuritin 1 like)
- NPY4R2 (neuropeptide Y receptor Y4-2)
- CASD1 (CAS1 domain sialic acid O acetyltransferase 1)
- NUDT2 (nudix hydrolase 2)
- RAB27B (RAB27B, member RAS oncogene family)
- RNF144B (ring finger protein 144B)
- CCDC125 (coiled-coil domain containing 125)
- GGPS1 (geranylgeranyl diphosphate synthase 1)
- NVL (nuclear VCP like)
- MFRP (membrane frizzled-related protein)
- RIT2 (Ras like without CAAX 2)
- PKIB (cAMP-dependent protein kinase inhibitor beta)
- SPON2 (spondin 2)
- ADPRM (ADP-ribose/CDP-alcohol diphosphatase, manganese dependent)
- DEK (DEK proto-oncogene)
- KIF13A (kinesin family member 13A)
- RD3 (RD3 regulator of GUCY2D)
- FAM8A1 (family with sequence similarity 8 member A1)
- OCRL (OCRL inositol polyphosphate-5-phosphatase)
- ADAMTSL1 (ADAMTS like 1)
- ABCC12 (ATP binding cassette subfamily C member 12)
- BUB1B (BUB1 mitotic checkpoint serine/threonine kinase B)
- DNAH5 (dynein axonemal heavy chain 5)
- ZNF397 (zinc finger protein 397)
- LGI1 (leucine rich glioma inactivated 1)
- GRP (gastrin releasing peptide)
- TAFA1 (TAFA chemokine like family member 1)
- GABRG3 (gamma-aminobutyric acid type A receptor subunit gamma3)
- NUP153 (nucleoporin 153)
- SLC18A3 (solute carrier family 18 member A3)
- RPRD1A (regulation of nuclear pre-mRNA domain containing 1A)
- KLK11 (kallikrein related peptidase 11)
- PRND (prion like protein doppel)
- EPHA8 (EPH receptor A8)
- SYCP1 (synaptonemal complex protein 1)
- H2AJ (H2A.J histone)
- ZBTB41 (zinc finger and BTB domain containing 41)
- COQ6 (coenzyme Q6, monooxygenase)
- BRAF (B-Raf proto-oncogene, serine/threonine kinase)
- TRPM3 (transient receptor potential cation channel subfamily M member 3)
- ZSCAN30 (zinc finger and SCAN domain containing 30)
- CCDC87 (coiled-coil domain containing 87)
- HIGD2B (HIG1 hypoxia inducible domain family member 2B)
- ZNF24 (zinc finger protein 24)
- NAT1 (N-acetyltransferase 1)
- CST5 (cystatin D)
- NHLRC1 (NHL repeat containing E3 ubiquitin protein ligase 1)
- ABCA4 (ATP binding cassette subfamily A member 4)
- SH3BGRL (SH3 domain binding glutamate rich protein like)
- SMCO3 (single-pass membrane protein with coiled-coil domains 3)
- SLC25A17 (solute carrier family 25 member 17)
- IRX2-DT (IRX2 divergent transcript)
- TRAPPC8 (trafficking protein particle complex subunit 8)
- KCNH5 (potassium voltage-gated channel subfamily H member 5)
- FAM117B (family with sequence similarity 117 member B)
- CYP2A6 (cytochrome P450 family 2 subfamily A member 6)
- OR4C46 (olfactory receptor family 4 subfamily C member 46)
- CLEC3A (C-type lectin domain family 3 member A)
- CLDN25 (claudin 25)
- PDE6A (phosphodiesterase 6A)
- TACR3 (tachykinin receptor 3)
- GNB3 (G protein subunit beta 3)
- ZNF396 (zinc finger protein 396)
- PLD5 (phospholipase D family member 5)
- TTR (transthyretin)
- MYO6 (myosin VI)
- WWOX (WW domain containing oxidoreductase)
- ZNF385D (zinc finger protein 385D)
- PIGN (phosphatidylinositol glycan anchor biosynthesis class N)
- ZNF648 (zinc finger protein 648)
- ERBB4 (erb-b2 receptor tyrosine kinase 4)
- CCDC160 (coiled-coil domain containing 160)
- SLC39A6 (solute carrier family 39 member 6)
- GALNTL6 (polypeptide N-acetylgalactosaminyltransferase like 6)
- MIA3 (MIA SH3 domain ER export factor 3)
- SLC13A4 (solute carrier family 13 member 4)
- LMX1A (LIM homeobox transcription factor 1 alpha)
- GALNT1 (polypeptide N-acetylgalactosaminyltransferase 1)
- TMEM210 (transmembrane protein 210)
- PDE6H (phosphodiesterase 6H)
- KDM1B (lysine demethylase 1B)

Gene set: LINC00305
